Organism: Homo sapiens
Source: Enrichr library Transcription Factor PPIs
Set type: proteins that physically interact with the named protein or belong to its complex

Genes (136):
PIAS1 CSNK2A1 MOB4 SIN3A PSME1 GRB7 PCYT2 GUSBP1 PRKRA TARDBP OLFML3 CDK4 SIN3B GIPC2 SMN1 RNF10 TRIM16 SUFU UBE2I POLA2 AIFM1 THAP8 ANXA7 QTRT1 ZNF274
PCNA TAT POU5F1 RNF2 MAD2L1BP APLP1 DAP HDAC2 ZNF24 HDAC1 SKIL ECSIT SIRAL1 BTBD2 TXNDC9 ATF7IP2 TK1 BAG6 TOLLIP PIAS4 NLK TRIB3 TRBV2 PPARG HSP90AB1
ASAH1 CFAP68 PTPRS RASGRF2 CDKN1A CLSTN1 PABPC4 HSP90AA1 SUZ12 DLEU1 SNIP1 GPS2 BARD1 THRB ULK2 ATF7IP TRDMT1 SUMO2 PPA1 H3-4 NIPSNAP3A TSC22D1 CRELD1 TRIM28 RIF1
CCDC106 PHF10 PLEKHA4 SMPD3 JARID2 COPS2 SLC38A3 PML CDYL TOB1 BID ESCO1 RPGRIP1L SERPINB9 TPI1 TTR BRIX1 CBX5 VIM GSTO1 HMOX2 SAT1 BHLHE40 MZT2B ZFP64
TCERG1 NCOA3 APC LUC7L2 SULT1E1 MRPL44 PAFAH1B3 MBD1 AKT2 PCDHA4 KDM1A AKT1 FLYWCH1 ERG MAP4K5 ORAI2 DNMT3B H3C4 PPP1R8 ERH CHAF1B H3C15 CHAF1A ESCO2 PGAM5
MDM2 UBC CDK2 USP11 H4C16 CBX8 HSPB3 H3C1 PSMD11 LRIF1 S100A10

Gene list: SETDB1
